lymphatic endothelial cell fate commitment
Mus musculus, Gene Ontology annotations

The commitment of a venous blood vessel endothelial cell to a lymphatic endothelial cell fate and its capacity to differentiate into a lymphatic endothelial cell.

Identifier: GO:0060838
Parent terms: is a endothelial cell fate commitment; part of lymphatic endothelial cell differentiation
Aspect: biological process
Evidence codes: IEA electronic annotation; IMP mutant phenotype; ISO sequence orthology

Genes annotated directly (3):
- Nr2f2 (nuclear receptor subfamily 2, group F, member 2): involved in, IEA; ISO
- Pdpn (podoplanin): involved in, IMP PMID:20110424
- Prox1 (prospero homeobox 1): involved in, IEA; ISO
